Organism: Homo sapiens
Source: Enrichr library Azimuth 2023
Set type: marker genes of a cell type
Resource: https://azimuth.hubmapconsortium.org/

Genes (9):
RCAN3, LDLRAP1, AK5, REG4, MAN1C1, CD2, AMIGO1, DENND2D, LCK

Gene list: Tonsil-L2-Naive CD8 T
